Organism: Homo sapiens
Source: Harmonizome dataset HMDB Metabolites of Enzymes
Set type: metabolite
Association: protein-metabolite associations by manual literature curation
Measurement: association by literature curation

Genes (34):
- APOA1 (apolipoprotein A1)
- APOA4 (apolipoprotein A4)
- APOA5 (apolipoprotein A5)
- APOB (apolipoprotein B)
- APOC3 (apolipoprotein C3)
- APOE (apolipoprotein E)
- CD36 (CD36 molecule (CD36 blood group))
- CEL (carboxyl ester lipase)
- CES1 (carboxylesterase 1)
- CETP (cholesteryl ester transfer protein)
- CPT1A (carnitine palmitoyltransferase 1A)
- CPT1B (carnitine palmitoyltransferase 1B)
- CPT2 (carnitine palmitoyltransferase 2)
- DGAT1 (diacylglycerol O-acyltransferase 1)
- DGAT2 (diacylglycerol O-acyltransferase 2)
- LIPA (lipase A, lysosomal acid type)
- LIPC (lipase C, hepatic type)
- LIPE (lipase E, hormone sensitive type)
- LIPF (lipase F, gastric type)
- LIPG (lipase G, endothelial type)
- LPL (lipoprotein lipase)
- MGLL (monoglyceride lipase)
- MOGAT1 (monoacylglycerol O-acyltransferase 1)
- MOGAT2 (monoacylglycerol O-acyltransferase 2)
- MOGAT3 (monoacylglycerol O-acyltransferase 3)
- MTTP (microsomal triglyceride transfer protein)
- P4HB (prolyl 4-hydroxylase subunit beta)
- PLB1 (phospholipase B1)
- PNLIP (pancreatic lipase)
- PNLIPRP1 (pancreatic lipase related protein 1)
- PNLIPRP2 (pancreatic lipase related protein 2 (gene/pseudogene))
- PNPLA3 (patatin like domain 3, 1-acylglycerol-3-phosphate O-acyltransferase)
- PNPLA4 (patatin like domain 4, phospholipase and triacylglycerol lipase)
- SLC27A1 (solute carrier family 27 member 1)

Set: TG(18:3(9Z,12Z,15Z)/20:3n6/18:3(9Z,12Z,15Z))
Link: http://www.hmdb.ca/metabolites/HMDB55274
